histone butyryltransferase activity
Gallus gallus, Gene Ontology annotations

Catalysis of the reaction: butyryl-CoA + histone = CoA + butyryl-histone.

Identifier: GO:0140069
Parent terms: is a peptide butyryltransferase activity; is a histone modifying activity
Aspect: molecular function
Evidence codes: IEA electronic annotation

Genes annotated directly (1):
- EP300 (E1A binding protein p300): enables, IEA
